# mmu-miR-7223-3p

Organism: Mus musculus
Source: DIANA-TarBase v9

Targets supported by HITS-CLIP (1):
- Il2ra (interleukin 2 receptor, alpha chain)
